# cochlear duct

Organism: Homo sapiens
Source: TISSUES (Jensen lab), knowledge channel; confidence from 1 to 5
Aspect: BrendaTissueOBO

A spirally arranged membranous tube in the bony canal of the cochlea along its outer wall, lying between the scala tympani below and the scala vestibuli above.

Genes annotated directly (1):
- SLC26A5 (solute carrier family 26 member 5): confidence 4, UniProtKB-RC

Identifier: BTO:0001692
Parent terms: part of cochlea
Child terms with annotated genes: spiral organ (1)
